Organism: Homo sapiens
Source: miEAA, miRBase Seed family mature

microRNAs (1):
hsa-miR-6776-5p

microRNA set: CUGGGUG
